GO term: melanocortin receptor activity
Species: Macaca mulatta
Database: Gene Ontology annotations
Description: Combining with melanocortin to initiate a change in cell activity.
Identifier: GO:0004977
Parent terms: is a G protein-coupled peptide receptor activity
Child terms with annotated genes: corticotropin receptor activity (3); beta-endorphin receptor activity (1); melanocyte-stimulating hormone receptor activity (4)
Aspect: molecular function
Evidence codes: IBA biological aspect of ancestor; IEA electronic annotation

Genes annotated directly (2):
- LOC114675571: enables, IBA; IEA
- MC5R (melanocortin 5 receptor): enables, IBA; IEA

Genes annotated directly: enables, IEA (4):
A0A1I7Q488, MC3R, MC4R, MC1R

Further genes annotated to more specific terms (1):
OPRM1
